Organism: Homo sapiens
Source: Harmonizome dataset Pathway Commons Protein-Protein Interactions
Set type: interacting protein
Association: protein-protein associations from low-throughput or high-throughput protein-protein interaction data
Measurement: association by data aggregation

Genes (2):
- CAV3 (caveolin 3)
- E2F4 (E2F transcription factor 4)

Set: JPH2
junctophilin 2. Junctional complexes between the plasma membrane and endoplasmic/sarcoplasmic reticulum are a common feature of all excitable cell types and mediate cross talk between cell surface and intracellular ion channels. The protein encoded by this gene is a component of junctional complexes and is composed of a C-terminal hydrophobic segment spanning the endoplasmic/sarcoplasmic reticulum membrane and a remaining cytoplasmic domain that shows specific affinity for the plasma membrane. This gene is a member of the junctophilin gene family. Alternative splicing has been observed at this locus and two variants encoding distinct isoforms are described. [provided by RefSeq, Jul 2008] (NCBI Entrez Gene Database, 57158)
Link: http://www.ncbi.nlm.nih.gov/gene/57158
